FGFR3 (fibroblast growth factor receptor 3)
Homo sapiens, KEA3, PIPs library

Content: binding partners predicted by PIPs

Interacting proteins (25):
- ACTR3 (actin related protein 3)
- CBL (Cbl proto-oncogene)
- CBLB (Cbl proto-oncogene B)
- CTTN (cortactin)
- EFNA1 (ephrin A1)
- EFNA3 (ephrin A3)
- EFNB2 (ephrin B2)
- EFNB3 (ephrin B3)
- FGB (fibrinogen beta chain)
- FGG (fibrinogen gamma chain)
- FLT1 (fms related receptor tyrosine kinase 1)
- GRIA1 (glutamate ionotropic receptor AMPA type subunit 1)
- JAK2 (Janus kinase 2)
- MET (MET proto-oncogene, receptor tyrosine kinase)
- PDGFRB (platelet derived growth factor receptor beta)
- PTPN2 (protein tyrosine phosphatase non-receptor type 2)
- SHC3 (SHC adaptor protein 3)
- SOS1 (SOS Ras/Rac guanine nucleotide exchange factor 1)
- STAT1 (signal transducer and activator of transcription 1)
- STAT3 (signal transducer and activator of transcription 3)
- STAT5A (signal transducer and activator of transcription 5A)
- STAT5B (signal transducer and activator of transcription 5B)
- SYK (spleen associated tyrosine kinase)
- WAS (WASP actin nucleation promoting factor)
- WASL (WASP like actin nucleation promoting factor)
